Set: UDP-glycosyltransferase activity (GO:0008194)
Species: Caenorhabditis elegans
Database: WormEnrichr library Coexpression Predicted GO Molecular Function 2018
Set type: genes predicted for the term from their co-expression with genes already linked to it

Genes (106):
gcst-1 gst-42 qdpr-1 lgc-44 haf-4 sulp-8 apy-1 best-14 ctsa-2 C45E5.1 ugt-51 tdo-2 hgo-1 nhx-3 dhs-21 dpyd-1 W02B12.1 pcp-1 cdf-2 aqp-4 inx-16 eppl-1 kgb-1 maoc-1 pfut-1
zipt-2.1 ZC443.1 jun-1 ugt-8 pgp-3 endu-1 unc-98 hprt-1 Y32F6B.1 ugt-54 ugt-58 srp-6 R09F10.1 B0252.1 ugt-17 F41E7.2 hmit-1.3 pbo-4 ugt-2 cpz-2 tap-1 pcp-2 ugt-9 cyp-33E2 ugt-48
galt-1 hpd-1 alh-12 ugt-7 C05C8.7 K07E3.4 atf-4 kmo-1 gcp-2.1 ctsa-3.1 ceeh-2 inx-12 ugt-21 inx-15 R07E3.1 F56F10.1 F26E4.3 pcp-3 ftn-2 ctl-1 dhs-3 dhcr-24 ugt-16 ugt-66 sgk-1
gst-20 nhx-2 hex-2 ZC190.4 klo-1 bre-1 Y105C5A.24 ugt-46 ctl-2 gpa-17 AC3.5 plpp-1.2 ugt-11 slc-36.2 ugt-12 C26B9.5 ceeh-1 ges-1 fut-1 exc-15 mdl-1 ugt-25 slc-9B.2 nhx-9 mct-4
fut-8 gst-10 nhr-8 daf-22 ctsa-4.1 ugt-5
